GOBP_NEGATIVE_REGULATION_OF_B_CELL_DIFFERENTIATION
Mus musculus, MSigDB 2026.2.Mm, GO biological process

negative regulation of B cell differentiation

Exact source: GO:0045578

Members (5):
Flt3 Hmgb3 Lilrb4a Id2 Sfrp1
